# negative regulation of amyloid precursor protein catabolic process

Organism: Sus scrofa
Source: Gene Ontology annotations
Aspect: biological process
Evidence codes: IEA electronic annotation

Any process that stops, prevents or reduces the frequency, rate or extent of amyloid precursor protein catabolic process.

Genes annotated directly (1):
- FLOT2 (flotillin 2): involved in, IEA

Further genes annotated to more specific terms (8):
- ADAM10 (ADAM metallopeptidase domain 10)
- GGA3 (golgi associated, gamma adaptin ear containing, ARF binding protein 3)
- CLU (clusterin)
- RTN4 (reticulon 4)
- BIN1 (bridging integrator 1)
- APOE (apolipoprotein E)
- PIN1 (peptidylprolyl cis/trans isomerase, NIMA-interacting 1)
- GDPD5 (glycerophosphodiester phosphodiesterase domain containing 5)

Identifier: GO:1902992
Synonyms: down regulation of amyloid precursor protein breakdown; down regulation of amyloid precursor protein catabolic process; down regulation of amyloid precursor protein catabolism; down regulation of amyloid precursor protein degradation; down regulation of APP catabolic process; down regulation of APP catabolism
Parent terms: is a negative regulation of protein metabolic process; is a regulation of amyloid precursor protein catabolic process
Regulates: negatively regulates amyloid precursor protein catabolic process
Child terms with annotated genes: negative regulation of amyloid-beta formation (8)
